Organism: Homo sapiens
Source: Harmonizome dataset InterPro Predicted Protein Domain Annotations
Set type: protein domain
Association: protein-protein domain associations by sequence similarity to domain signatures
Measurement: association by computational motif search

Genes (9):
RLN3 IGF2 IGF1 RLN2 INSL3 RLN1 INS INSL5 INSL6

Gene set: Insulin, conserved site
Link: https://www.ebi.ac.uk/interpro/entry/IPR022353
